PKCB iso2/PRKCB
Homo sapiens, PTMsigDB

Category: kinase substrate sites curated by PhosphoSitePlus

Substrates and sites (29):
- ATF2 (activating transcription factor 2): S121
- C5AR1 (complement C5a receptor 1): S334
- CHAT (choline O-acetyltransferase): S476; S346; S440; S347; T255
- DAB2 (DAB adaptor protein 2): S24
- EIF3A (eukaryotic translation initiation factor 3 subunit A): S1364
- EIF4G1 (eukaryotic translation initiation factor 4 gamma 1): S1093
- EIF6 (eukaryotic translation initiation factor 6): S235
- FUS (FUS DNA/RNA binding protein): S257
- GHRL (ghrelin and obestatin prepropeptide): S41
- GSK3A (glycogen synthase kinase 3 alpha): S21
- GSK3B (glycogen synthase kinase 3 beta): S9
- ITGB2 (integrin subunit beta 2): S745; T758
- KCNE1 (potassium voltage-gated channel subfamily E regulatory subunit 1): S102
- KIR3DL1 (killer cell immunoglobulin like receptor, three Ig domains and long cytoplasmic tail 1): S415
- LMNB1 (lamin B1): S405; S395
- MAPT (microtubule associated protein tau): S352; S258; S324; S293
- MCU (mitochondrial calcium uniporter): S92
- MFN1 (mitofusin 1): S284; S290; S86
- MYH9 (myosin heavy chain 9): S1916
- NCF1 (neutrophil cytosolic factor 1): S320; S315; S328; S370; S303; S359; S304; S379
- PPARA (peroxisome proliferator activated receptor alpha): S230; S179
- PRKCB (protein kinase C beta): S660
- PTPN11 (protein tyrosine phosphatase non-receptor type 11): S591; S576
- RAB11A (RAB11A, member RAS oncogene family): S177
- RPS6KB2 (ribosomal protein S6 kinase B2): S473
- SYT6 (synaptotagmin 6): T418; T417; T283
- TP73 (tumor protein p73): S388
- TRPV1 (transient receptor potential cation channel subfamily V member 1): T705
- TRPV6 (transient receptor potential cation channel subfamily V member 6): S184; T728
